Crocidura russula: curated Gene Ontology annotations
Source: UniProt-GOA
Evidence codes: ISS sequence or structural similarity

mitochondrial inner membrane (cellular component, GO:0005743)
- MT-ND4L (NADH-ubiquinone oxidoreductase chain 4L): located in, ISS

plasma membrane (cellular component, GO:0005886)
- CHRNA1 (Acetylcholine receptor subunit alpha): located in, ISS

postsynaptic membrane (cellular component, GO:0045211)
- CHRNA1: located in, ISS

respiratory chain complex I (cellular component, GO:0045271)
- MT-ND4L: part of, ISS

NADH dehydrogenase (ubiquinone) activity (molecular function, GO:0008137)
- MT-ND4L: enables, ISS
